Organism: Rattus norvegicus
Source: miEAA, miRWalk Organs mature

microRNAs (3):
- rno-miR-141-3p
- rno-miR-200c-3p
- rno-miR-21-5p

microRNA set: Cytoskeleton
